microRNA: hsa-miR-4324
Species: Homo sapiens
Database: DIANA-TarBase v9

Targets supported by HITS-CLIP (126):
ADAM9 ANK2 ARID3A ARPP19 ATL2 BAZ2B BCL2L13 BNIP3L BPTF BRWD1 CAMTA1 CAPZA2 CARMIL1 CRELD1 DAAM1 DCX DGKD DNER EDC3 EIF4G1 ENSG00000258790 ENSG00000284057 ENSG00000288550 ERBIN ERCC3
FARP1 GMFB GOLGB1 GOSR1 H4C1 H4C11 H4C5 H4C8 HADHB HNRNPF HSPA4 HTRA1 INPP4A JARID2 KIF1B KLF7 KMT2D LFNG LRRC8B MACF1 MARCHF1 MBD5 MED17 MIER2 MRPL58
MSANTD4 MTUS1 MYO9A NBAS NET1 NFIX NHSL3 NONO NUDCD2 OSBP PAK2 PDCL3 PDE3B PDS5A PDS5B PELI2 PGM2L1 PHF21B PIK3C2B PPP1R12B PRKRA PSMA6 PSMD6 PTPRO PTPRZ1
RAB5B RAB8B RALGPS2 RAPGEF5 RAVER2 RC3H1 RCOR1 RHOQ RMDN1 RMND5A RUFY3 SCAF11 SCARB2 SEC16A SEC24B SEL1L SEMA7A SLC17A7 SPAG9 ST8SIA4 STXBP5 SUN1 SUZ12 TOMM40L TP53INP1
TRIM33 TTC21B TXNL4B UBE2J1 UBN2 UBR3 UHMK1 UNC5D WASHC4 WDR44 XPO1 YTHDF1 YTHDF3 ZBTB33 ZBTB34 ZCCHC12 ZEB2 ZMYM2 ZNF281 ZNF292 ZNF362 ZNF385A ZNF512B ZNF516 ZSWIM6
ZXDA
